Transcription factor: BACH2 (BACH transcriptional regulator 2)
Species: Homo sapiens
Database: ChEA3 tissue library, heart
Content: genes co-expressed with the factor in samples of this tissue

Co-expressed genes (300):
XKR5 SPIN4 SGO1 SIAH1 TUBA1B PSPC1 ZNF571 ZNF462 ASXL3 RP11-15H20.8 E2F8 ZKSCAN2 ZNF625 ITFG2 RP11-113C12.4 TIAM2 DYRK2 DONSON TET3 FBXW8 EPC1 CEP152 BEND3 CENPN ZNF701
NCBP3 RP11-167N24.3 CRISPLD1 HNRNPA1P14 ALOX12P2 NVL NUP214 FAM149B1 CCND2 ZBED3 EMC3-AS1 RP13-726E6.2 PA2G4 ENPP7P8 PRICKLE1 RNF2 ZNF778 ZNF714 ZNF552 DYNAP ANKEF1 PRKAB1 RP11-317B17.4 CFAP92 USP6NL
LRRC37B POLD3 TNFRSF13C LRRC37BP1 B3GALT5 LHX4 KNOP1 ZNF519 FIRRM CDK2 SNCAIP USP3 SASS6 AC007875.2 DDX19B RBM4B ZNF43 ZBTB35 CFL1P1 CHTOP TMEM18 CDC14A ALG10 STIM2 ZNF154
SUZ12P1 TPM3P9 GLYATL1 TCF7L2 ZC3H12B HUNK PCGF3 NPAP1 DET1 OPRM1 CCDC150P1 ZNF85 SOX5 ZNF876P RPS3AP34 TULP4 RAD54L2 RBM47 DNAH14 MTERF1 ZNF273 CCDC18 NBPF1 NUP37 STXBP4
HNRNPU LRRC37A9P ZNF608 BTBD3 DCP1A CSNK2A1 MAPKAPK5 DGCR8 EDRF1 TMPRSS11B KHDRBS2 TMC7 NOL10 HSD17B2 ZNF385C MED6 GTF2IP7 ZKSCAN7 MAL2 WRN TMEM254 CHST6 RAD52 HLA-DPB2 RP11-646I6.3
GRHL2 RUNX1T1 AP000350.6 ZNF232 RASGEF1B EAF1 HSPA14 ZNF140 DTNB BICD1 WDR89 TANC2 SPATA17 SLC37A4 NKD1 EP400 AUTS2 SMAD1 NOL4L OBI1 CHMP1B2P MYB FANCC TCTN2 H2BC12
ARMCX4 SETMAR CHRNA5 LEMD1 NFATC3 LEF1 GTF2IP12 IGFL4 MYADM HMGB1P21 MACC1 STAM OIP5 KCNB1 OCLN ZNF256 MBOAT1 CCNF SLCO4C1 NEDD4L BMS1 CLUHP3 RP11-255H23.2 ESR2 PHLPP2
SLC35F4 TLK2 RIPK4 ATXN7L3B PRDM2 FAM86B1 DHX57 NCAPG SLITRK5 MRPS31P5 PRR11 KIF27 EIF4ENIF1 RP11-453N18.1 ASRGL1 SEPTIN7P1 STRBP GPATCH2L KIAA2012 CECR7 MYCL CLSTN2 ERVK3-1 PRC1 EXOSC10
KCNN2 KIF24 LCORL SENP1 DTL WWOX TRPV6 ZNF549 MED28 SRSF12 USP30 PRR4 THAP9 ZNF93 MLLT10 ARSL GABPB1 LINC00680 TESPA1 NCAPD3 CCDC148 RP11-1023L17.1 BAALC ZNF134 SIGLEC8
RAD51AP1 TIAM1 LRRC74B HAUS5 CIT NHSL2 CFAP44 GSTO2 WDR77 TTF2 IFT38 CDC123 FAM227A ZNF254 FTH1P4 ARHGAP11B CCDC171 CREB1 GTF2IP20 ZNF761 SCG3 HJURP EPHB1 TET1 RP11-465B22.3
ZNF551 ANKRD18A SLC47A1 CTD-2116N17.1 FABP7 HAUS2 SPDYE5 COCH ZNF22 CTD-2666L21.2 RP11-1277A3.2 CA5B FRG1HP CASP2 SLC13A4 ATP6AP1L SLC16A12 C21orf91 GLI3 CSNK1G1 USP10 UGT3A1 PHF24 ATP6V0A2 MNAT1
ACVR2A IL40 SHISAL2A RFX4 KIF23 MCPH1 EMG1 RRM2 SLC71A3P ZC3H10 PARGP1 C5orf34 ZNF695 GRM3 IPO5P1 BTF3L4 ZNF718 RCAN3 NCCRP1 PTMAP1 SYT16 RP11-226E21.4 CCT6A3P RCL1 RPL7P11
